Organism: Homo sapiens
Source: Harmonizome dataset Sanger Dependency Map Cancer Cell Line Proteomics
Set type: cell line
Association: gene-cell line associations by differential expression of genes across cell lines
Measurement: protein expression by mass spectrometry

Higher abundance (99):
- KIF2C (kinesin family member 2C)
- RNA5SP229 (RNA, 5S ribosomal pseudogene 229)
- LSM2 (LSM2 homolog, U6 small nuclear RNA and mRNA degradation associated)
- PCMT1 (protein-L-isoaspartate (D-aspartate) O-methyltransferase)
- MAPK1 (mitogen-activated protein kinase 1)
- PTP4A1 (protein tyrosine phosphatase 4A1)
- YOD1 (YOD1 deubiquitinase)
- SMAP2 (small ArfGAP2)
- BLVRB (biliverdin reductase B)
- SPC24 (SPC24 component of NDC80 kinetochore complex)
- PDCD6IP (programmed cell death 6 interacting protein)
- UBL4A (ubiquitin like 4A)
- GMPS (guanosine monophosphate synthase)
- ABCF2 (ATP binding cassette subfamily F member 2)
- BCR (BCR activator of RhoGEF and GTPase)
- PBK (PDZ binding kinase)
- NUP43 (nucleoporin 43)
- EXOSC1 (exosome component 1)
- PKLR (pyruvate kinase L/R)
- TK1 (thymidine kinase 1)
- UBR4 (ubiquitin protein ligase E3 component n-recognin 4)
- PITHD1 (PITH domain containing 1)
- XPO5 (exportin 5)
- SPAG5 (sperm associated antigen 5)
- DCTN6 (dynactin subunit 6)
- SNAP29 (synaptosome associated protein 29)
- USP48 (ubiquitin specific peptidase 48)
- GNB1L (G protein subunit beta 1 like)
- POLR1C (RNA polymerase I and III subunit C)
- TRAFD1 (TRAF-type zinc finger domain containing 1)
- NUP214 (nucleoporin 214)
- PPM1F (protein phosphatase, Mg2+/Mn2+ dependent 1F)
- CYP24A1 (cytochrome P450 family 24 subfamily A member 1)
- GLUL (glutamate-ammonia ligase)
- UBAC1 (UBA domain containing 1)
- LUC7L2 (LUC7 like 2, pre-mRNA splicing factor)
- GART (phosphoribosylglycinamide formyltransferase, phosphoribosylglycinamide synthetase, phosphoribosylaminoimidazole synthetase)
- NMD3 (NMD3 ribosome export adaptor)
- SSB (small RNA binding exonuclease protection factor La)
- GP1BB (glycoprotein Ib platelet subunit beta)
- PSMD5 (proteasome 26S subunit, non-ATPase 5)
- TTC27 (tetratricopeptide repeat domain 27)
- RNF138 (ring finger protein 138)
- CRKL (CRK like proto-oncogene, adaptor protein)
- C9orf78 (chromosome 9 open reading frame 78)
- UROD (uroporphyrinogen decarboxylase)
- TPMT (thiopurine S-methyltransferase)
- PRMT5 (protein arginine methyltransferase 5)
- WDR77 (WD repeat domain 77)
- PHF6 (PHD finger protein 6)
- EXOSC4 (exosome component 4)
- EIF2B3 (eukaryotic translation initiation factor 2B subunit gamma)
- NQO2 (N-ribosyldihydronicotinamide:quinone dehydrogenase 2)
- PDE6D (phosphodiesterase 6D)
- HGH1 (HGH1 cochaperone)
- POLR3B (RNA polymerase III subunit B)
- INPP5F (inositol polyphosphate-5-phosphatase F)
- PPIP5K2 (diphosphoinositol pentakisphosphate kinase 2)
- PSMG2 (proteasome assembly chaperone 2)
- LTV1 (LTV1 ribosome biogenesis factor)
- TTC4 (tetratricopeptide repeat domain 4)
- RAD54L (RAD54 like)
- KPNA7 (karyopherin subunit alpha 7)
- CTU2 (cytosolic thiouridylase subunit 2)
- RANBP1 (RAN binding protein 1)
- ZC3H6 (zinc finger CCCH-type containing 6)
- UBE2L3 (ubiquitin conjugating enzyme E2 L3)
- HBZ (hemoglobin subunit zeta)
- LSM3 (LSM3 homolog, U6 small nuclear RNA and mRNA degradation associated)
- FHL3 (four and a half LIM domains 3)
- MPP1 (MAGUK p55 scaffold protein 1)
- KNSTRN (kinetochore localized astrin (SPAG5) binding protein)
- DIAPH1 (diaphanous related formin 1)
- ISYNA1 (inositol-3-phosphate synthase 1)
- CLIC1 (CLIC family member 1)
- FAH (fumarylacetoacetate hydrolase)
- NECAP2 (NECAP endocytosis associated 2)
- ITGA1 (integrin subunit alpha 1)
- TRMT2A (tRNA methyltransferase 2A)
- AK6 (adenylate kinase 6)
- HSP90AB4P (heat shock protein 90 alpha family class B member 4, pseudogene)
- MKRN2 (makorin ring finger protein 2)
- USP15 (ubiquitin specific peptidase 15)
- PPIL2 (peptidylprolyl isomerase like 2)
- HSP90AB1 (heat shock protein 90 alpha family class B member 1)
- PDCD2 (programmed cell death 2)
- GTSF1 (gametocyte specific factor 1)
- SDF2L1 (stromal cell derived factor 2 like 1)
- MYL4 (myosin light chain 4)
- BMP2K (BMP2 inducible kinase)
- PPIL1 (peptidylprolyl isomerase like 1)
- PPIH (peptidylprolyl isomerase H)
- HMBS (hydroxymethylbilane synthase)
- HEMGN (hemogen)
- BYSL (bystin like)
- POLR3D (RNA polymerase III subunit D)
- CMBL (carboxymethylenebutenolidase homolog)
- HIC2 (HIC ZBTB transcriptional repressor 2)
- HSP90AB2P (heat shock protein 90 alpha family class B member 2, pseudogene)

Lower abundance (98):
- SYNJ2BP (synaptojanin 2 binding protein)
- DLST (dihydrolipoamide S-succinyltransferase)
- SLC25A12 (solute carrier family 25 member 12)
- APMAP (adipocyte plasma membrane associated protein)
- MYL6 (myosin light chain 6)
- SIX4 (SIX homeobox 4)
- AP1M1 (adaptor related protein complex 1 subunit mu 1)
- FMR1 (fragile X messenger ribonucleoprotein 1)
- TDRKH (tudor and KH domain containing)
- ZNF148 (zinc finger protein 148)
- GRIPAP1 (GRIP1 associated protein 1)
- GOLT1B (golgi transport 1B)
- CCDC127 (coiled-coil domain containing 127)
- NT5DC2 (5'-nucleotidase domain containing 2)
- RILPL2 (Rab interacting lysosomal protein like 2)
- PON2 (paraoxonase 2)
- ATG16L1 (autophagy related 16 like 1)
- EMC3 (ER membrane protein complex subunit 3)
- WDR11 (WD repeat domain 11)
- ZNF384 (zinc finger protein 384)
- SCP2 (sterol carrier protein 2)
- RAB3C (RAB3C, member RAS oncogene family)
- C15orf40 (chromosome 15 open reading frame 40)
- NDUFB3 (NADH:ubiquinone oxidoreductase subunit B3)
- ZNF48 (zinc finger protein 48)
- TINAGL1 (tubulointerstitial nephritis antigen like 1)
- TP53I3 (tumor protein p53 inducible protein 3)
- CDC42BPB (CDC42 binding protein kinase beta)
- PCCA (propionyl-CoA carboxylase subunit alpha)
- RAB2B (RAB2B, member RAS oncogene family)
- BAD (BCL2 associated agonist of cell death)
- C6orf120 (chromosome 6 open reading frame 120)
- ARHGEF12 (Rho guanine nucleotide exchange factor 12)
- WDR13 (WD repeat domain 13)
- DIP2A (DIP2 acetate--CoA ligase A)
- BCKDHA (branched chain keto acid dehydrogenase E1 subunit alpha)
- LYRM2 (LYR motif containing 2)
- TAPBP (TAP binding protein)
- SHKBP1 (SH3KBP1 binding protein 1)
- FNDC3B (fibronectin type III domain containing 3B)
- APPL2 (adaptor protein, phosphotyrosine interacting with PH domain and leucine zipper 2)
- FKBP9 (FKBP prolyl isomerase 9)
- PEX16 (peroxisomal biogenesis factor 16)
- EFCAB14 (EF-hand calcium binding domain 14)
- RAB5B (RAB5B, member RAS oncogene family)
- KRT81 (keratin 81)
- BNIP3L (BCL2 interacting protein 3 like)
- DDR1 (discoidin domain receptor tyrosine kinase 1)
- ITSN2 (intersectin 2)
- TMX4 (thioredoxin related transmembrane protein 4)
- YLPM1 (YLP motif containing 1)
- SFXN3 (sideroflexin 3)
- SLC25A11 (solute carrier family 25 member 11)
- CAMK1 (calcium/calmodulin dependent protein kinase I)
- INO80B (INO80 complex subunit B)
- PRTFDC1 (phosphoribosyl transferase domain containing 1)
- BCAS3 (BCAS3 microtubule associated cell migration factor)
- CYB5B (cytochrome b5 type B)
- MANF (mesencephalic astrocyte derived neurotrophic factor)
- GLG1 (golgi glycoprotein 1)
- POP4 (POP4 ribonuclease P/MRP subunit)
- MTND2P3 (MT-ND2 pseudogene 3)
- ATF7IP (activating transcription factor 7 interacting protein)
- GNA11 (G protein subunit alpha 11)
- TRIM3 (tripartite motif containing 3)
- AGBL5 (AGBL carboxypeptidase 5)
- HRAS (HRas proto-oncogene, GTPase)
- PYGL (glycogen phosphorylase L)
- NAT14 (N-acetyltransferase 14 (putative))
- RECQL (RecQ like helicase)
- RBMS1 (RNA binding motif single stranded interacting protein 1)
- CDKN2A (cyclin dependent kinase inhibitor 2A)
- CASZ1 (castor zinc finger 1)
- RPP25 (ribonuclease P/MRP subunit p25)
- GALC (galactosylceramidase)
- ME2 (malic enzyme 2)
- PCYOX1 (prenylcysteine oxidase 1)
- SLC25A4 (solute carrier family 25 member 4)
- CSNK1E (casein kinase 1 epsilon)
- RAI1 (retinoic acid induced 1)
- ATRX (ATRX chromatin remodeler)
- MZT2B (mitotic spindle organizing protein 2B)
- NPTN (neuroplastin)
- RNF149 (ring finger protein 149)
- LRRC41 (leucine rich repeat containing 41)
- LAMP1 (lysosome associated membrane protein 1)
- UNG (uracil DNA glycosylase)
- ABHD10 (abhydrolase domain containing 10, depalmitoylase)
- TMEM205 (transmembrane protein 205)
- MYOZ2 (myozenin 2)
- SPTAN1 (spectrin alpha, non-erythrocytic 1)
- NCOR2 (nuclear receptor corepressor 2)
- CYB5A (cytochrome b5 type A)
- C17orf75 (chromosome 17 open reading frame 75)
- PALS1 (protein associated with LIN7 1, MAGUK p55 family member)
- TTC5 (tetratricopeptide repeat domain 5)
- NPAT (nuclear protein, coactivator of histone transcription)
- DAD1 (defender against cell death 1)

Set: K-562
cell line derived from Chronic Myelogenous Leukemia Metastasis (Cell Model Passports, SIDM00791)
Link: https://cellmodelpassports.sanger.ac.uk/passports/SIDM00791
